# aspiration pneumonia

Organism: Homo sapiens
Source: Rat Genome Database disease ontology annotations
Evidence codes: EXP inferred from experiment; IAGP association of genotype and phenotype; IMP mutant phenotype; ISO sequence orthology

A bacterial pneumonia which is an acute pulmonary inflammatory response that develops after the inhalation of colonized oropharyngeal material containing bacteria. It is seen in individuals with dysphagia and gastric dysmotility. The disease has symptom tachypnea and has symptom cough.

Genes annotated directly (15):
- ACE (angiotensin I converting enzyme): IMP PMID:14990394
- CHAT (choline O-acetyltransferase): IAGP from ClinVar PMID:12548525; IAGP from ClinVar PMID:15701560
- CXCL1 (C-X-C motif chemokine ligand 1): ISO PMID:19515386
- CXCL2 (C-X-C motif chemokine ligand 2): ISO PMID:19515386
- EDN1 (endothelin 1): ISO PMID:19262391
- EIF2S3 (eukaryotic translation initiation factor 2 subunit gamma): IAGP from ClinVar
- FGD1 (FYVE, RhoGEF and PH domain containing 1): IAGP from ClinVar PMID:11093277
- IL1A (interleukin 1 alpha): ISO PMID:18042282
- LZTR1 (leucine zipper like post translational regulator 1): IAGP from ClinVar PMID:24362817
- NOS2 (nitric oxide synthase 2): EXP from CTD PMID:15607125
- PMP22 (peripheral myelin protein 22): IAGP from ClinVar PMID:10399754
- PRPS1 (phosphoribosyl pyrophosphate synthetase 1): IAGP from ClinVar
- SLC35A2 (solute carrier family 35 member A2): IAGP from ClinVar PMID:25741868
- TNF (tumor necrosis factor): ISO PMID:18042282
- UPF3B (UPF3B regulator of nonsense mediated mRNA decay): IAGP from ClinVar PMID:16199547

Identifier: DOID:0050152
Synonyms: acid aspiration syndrome; aspiration pneumonias; gastric acid aspiration syndrome
Parent terms: is a bacterial pneumonia
